Set: Diseases of pulp and periapical tissues
Species: Homo sapiens
Database: Enrichr library PheWeb 2019
Set type: genes mapped to variants associated with a trait
Resource: http://pheweb.sph.umich.edu/

Genes (14):
BRINP3 GAK ANO3 ENSG00000262304 AC007461.1 TMEM175 CNTNAP2 LHX4 ZMIZ1 CTNND2 SHPK AC093802.1 LINC02869 MAT2B
